Organism: Mus musculus
Source: miEAA, miRPathDB GO Biological process mature

microRNAs (12):
mmu-miR-449a-5p, mmu-miR-34c-5p, mmu-miR-135b-5p, mmu-miR-135a-5p, mmu-miR-532-5p, mmu-miR-23a-3p, mmu-miR-449c-5p, mmu-miR-511-5p, mmu-miR-449b, mmu-miR-23b-3p, mmu-miR-34a-5p, mmu-miR-582-5p

microRNA set: cellular response to hepatocyte growth factor stimulus
